transcription elongation-coupled chromatin remodeling (GO:0140673)
Homo sapiens, miEAA, GO Annotations indirect mature

microRNAs (4):
- hsa-miR-10a-5p
- hsa-miR-125b-5p
- hsa-miR-615-3p
- hsa-miR-652-3p
